Organism: Homo sapiens
Source: Human Phenotype Ontology gene annotations

Genes with this phenotype in their diseases (2):
- TRIP11 (thyroid hormone receptor interactor 11): achondrogenesis type IA (OMIM:200600)
- FLNA (filamin A): terminal osseous dysplasia-pigmentary defects syndrome (OMIM:300244)

Further genes annotated to more specific terms (11):
SLC35D1, MATN3, PTH1R, ACVR1, INPPL1, COL2A1, FLNB, CANT1, EIF2AK3, EBP, HOXA13

Phenotype: Abnormal foot bone ossification
An abnormality of the formation and mineralization of any bone of the skeleton of foot.
Identifier: HP:0010675
Synonyms: Abnormality of the mineralisation and ossification of bones of the feet
Parent terms: is a Abnormal foot morphology; is a Abnormal enchondral ossification
Child terms with annotated genes: Abnormal tarsal ossification (9); Abnormal metatarsal ossification (1); Delayed toe phalanx ossification (2)
